# AP-1 adaptor complex

Organism: Rattus norvegicus
Source: Gene Ontology annotations
Aspect: cellular component
Evidence codes: IBA biological aspect of ancestor; IDA direct assay; IEA electronic annotation; ISO sequence orthology

A heterotetrameric AP-type membrane coat adaptor complex that consists of beta1, gamma, mu1 and sigma1 subunits and links clathrin to the membrane surface of a vesicle; vesicles with AP-1-containing coats are normally found primarily in the trans-Golgi network. In at least humans, the AP-1 complex can be heterogeneric due to the existence of multiple subunit isoforms encoded by different genes (gamma1 and gamma2, mu1A and mu1B, and sigma1A, sigma1B and sigma1C).

Genes annotated directly (3):
- Slc18a3 (solute carrier family 18 member A3): part of, IDA PMID:14724281; IBA
- Aftph (aftiphilin): part of, IBA; ISO
- Ap1g1 (adaptor related protein complex 1 subunit gamma 1): part of, IEA; IBA

Genes annotated directly: part of, IEA (4):
Ap1s1, Ap1s2, Ap1s3, Ap1g2

Genes annotated directly: part of, IBA (5):
Ap1b1, Ap1m1, Ap1m2, Ap2b1, Clba1

Identifier: GO:0030121
Synonyms: HA1; HA1 clathrin adaptor
Parent terms: is a clathrin adaptor complex; part of clathrin coat of trans-Golgi network vesicle
